Gene list: response to growth factor
Species: Homo sapiens
Database: Harmonizome dataset GO Biological Process Annotations 2015
Description: Any process that results in a change in state or activity of a cell or an organism (in terms of movement, secretion, enzyme production, gene expression, etc.) as a result of a growth factor stimulus. (Gene Ontology, GO_0070848)
Link: http://amigo.geneontology.org/amigo/term/GO:0070848
Set type: biological process

Genes (197):
ACAP2, ACVR2A, ACVRL1, ADAMTS12, ADAMTS7, AKT1, ANGPT2, ANKRD1, APOE, ARG1, ASCL1, BAG4, BCAR1, BDNF, BECN1, BGLAP, BMP2, BMP4, CAD, CALCA, CAT, CCL2, CCL5, CD44, CDC34,
CER1, CIB1, CITED1, CLEC3B, COL1A1, COL2A1, COL4A2, CPS1, CRIPTO, CTNNB1, CX3CR1, CXCL8, CYP11A1, DAB2, DAB2IP, DDC, DLL4, DLX5, DSTYK, DTYMK, EDN1, EEF1A1, EGFR, EGR1, EGR3,
EHD1, EHD4, EMD, ENG, EPB41L5, EPHA2, ERN1, FASLG, FBN1, FER, FEZ1, FLT1, FLT4, FYN, GAREM1, GAS1, GAS6, GATA3, GATA5, GATA6, GDF2, HAS1, HAS2, HDAC6, HEYL,
HGF, HSPB1, HTR3A, HTRA2, HYAL1, HYAL2, IBSP, INPP5K, INSR, IQGAP1, ITGB1BP1, KDR, KIDINS220, KLF4, LHX1, LIMS1, LRP8, LUM, MAGI2, MAP2K5, MAPK1, MAPK14, MAPK3, MAPK7, MAPK9,
MAPKAPK2, MCM7, MED1, MEF2C, MEIS2, MICALL1, MSX2, MT1G, MYC, MYOCD, MYOG, NOG, NOS1, NOTCH1, NOX4, NR4A1, NRP1, NTRK1, NTRK2, OPRD1, OPRM1, P2RY1, PAX2, PAX6, PAX9,
PDCD5, PDE2A, PDE3A, PDGFB, PDGFRB, PDPK1, PFN1, PHOX2B, PLCG1, PLK5, PRKD1, PRKD2, PTH, RAB35, RAMP2, RAP1A, RAPGEF1, RAPGEF2, RIPK1, RPS6KB1, RUNX1, RUNX2, SCGB1A1, SCX, SETX,
SFRP1, SFTPC, SIRT2, SMAD1, SMAD4, SMAD5, SMAD7, SNAI2, SNCA, SOX2, SOX5, SOX6, SOX9, SPARC, SPHK1, SRC, STAR, STAT5B, STK16, STMN2, TBC1D7, TBX1, TGFB1, TGFBR1, TH,
THBS1, TMEM100, TNC, TNFRSF1B, TNMD, TPR, TWF2, TWIST1, URI1, VCAM1, VEGFA, VIL1, WNT10A, WNT2, WNT4, WNT5A, WNT7A, WWOX, XCL1, YES1, ZEB1, ZPR1
